Organism: Rattus norvegicus
Source: Rat Genome Database, Mammalian Phenotype annotations

Genes whose perturbation gives this phenotype (1):
- Ednrb (endothelin receptor type B): PMID:21915282

Phenotype: thin stria vascularis
reduced thickness of the stratified, secretory epithelium which lines the upper part of the cochlear spiral ligament and maintains potassium ion homeostasis in the endolymph
Identifier: MP:0004364
Parent terms: is a abnormal stria vascularis morphology
